# mitotic DNA-templated DNA replication

Organism: Drosophila melanogaster
Source: Gene Ontology annotations
Aspect: biological process
Evidence codes: IMP mutant phenotype

A DNA replication process that uses parental DNA as a template for the DNA-dependent DNA polymerases that synthesize the new strands during the mitotic cell cycle.

Genes annotated directly (1):
- PolD2 (DNA polymerase delta subunit 2): involved in, IMP PMID:31100062

Identifier: GO:1990506
Synonyms: mitotic DNA-dependent DNA replication
Parent terms: is a mitotic DNA replication
